Organism: Homo sapiens
Source: Enrichr library BioPlex 2017
Set type: proteins that physically interact with the named protein or belong to its complex
Resource: http://bioplex.hms.harvard.edu/

Genes (14):
CCAR1, ENAH, EVL, FHL3, FKBP15, GMPPA, MAS1, SECISBP2L, TANC2, TBC1D10B, TES, TUFT1, VASP, ZFR

Set: ZYX
